# autosomal recessive limb-girdle muscular dystrophy type 2M

Organism: Rattus norvegicus
Source: Rat Genome Database disease ontology annotations
Evidence codes: ISO sequence orthology

An autosomal recessive limb-girdle muscular dystrophy that has material basis in homozygous or compound heterozygous mutation in the gene encoding fukutin (FKTN) on chromosome 9q31.

Genes annotated directly (1):
- Fktn (fukutin): ISO from OMIM; ISO from ClinVar PMID:10545611

Identifier: DOID:0110296
Synonyms: autosomal recessive limb-girdle muscular dystrophy 13; LGMD2M; LGMDR13; limb-girdle muscular dystrophy-dystroglycanopathy, type C4; limb-girdle muscular dystrophy type 2M; MDDGC4
Parent terms: is a autosomal recessive limb-girdle muscular dystrophy
